pyruvate import into mitochondria
Candida albicans SC5314, Gene Ontology annotations

The process in which pyruvate is transported from the cytosol into the mitochondrial matrix.

Identifier: GO:0006850
Parent terms: is a import into the mitochondrion; is a pyruvate transmembrane transport
Aspect: biological process
Evidence codes: IBA biological aspect of ancestor

Genes annotated directly (2):
- CAALFM_C302620CA (pyruvate transporter): involved in, IBA
- CAALFM_CR08610WA (mitochondrial pyruvate carrier): involved in, IBA
